Abnormality Of The Shoulder
Homo sapiens, Harmonizome dataset DisGeNET Gene-Disease Associations

An abnormality of the shoulder, which is defined as the structures surrounding the shoulder joint where the humerus attaches to the scapula. (Human Phenotype Ontology, HP_0003043)

Link: https://www.disgenet.org/browser/0/1/0/C4025659
Set type: disease
Association: gene-disease associations curated from genetic association studies
Measurement: genetic association by data aggregation from genome-wide association and other genetic association studies

Genes (8):
PRNP GDF6 GDF3 ERGIC1 MEOX1 HHAT NAA10 BCOR
